Organism: Homo sapiens
Source: Enrichr library BioPlanet 2019
Set type: genes taking part in a curated pathway
Resource: https://tripod.nih.gov/bioplanet/

Genes (118):
- ABL1 (ABL proto-oncogene 1, non-receptor tyrosine kinase)
- ADGRB1 (adhesion G protein-coupled receptor B1)
- AKT1 (AKT serine/threonine kinase 1)
- APAF1 (apoptotic peptidase activating factor 1)
- ATM (ATM serine/threonine kinase)
- ATR (ATR checkpoint kinase)
- BAX (BCL2 associated X, apoptosis regulator)
- BBC3 (BCL2 binding component 3)
- BCL2 (BCL2 apoptosis regulator)
- BID (BH3 interacting domain death agonist)
- CASP3 (caspase 3)
- CASP8 (caspase 8)
- CASP9 (caspase 9)
- CCNA2 (cyclin A2)
- CCNB1 (cyclin B1)
- CCNB2 (cyclin B2)
- CCNB3 (cyclin B3)
- CCND1 (cyclin D1)
- CCND2 (cyclin D2)
- CCND3 (cyclin D3)
- CCNE1 (cyclin E1)
- CCNE2 (cyclin E2)
- CCNG1 (cyclin G1)
- CCNG2 (cyclin G2)
- CD82 (CD82 molecule)
- CDK1 (cyclin dependent kinase 1)
- CDK2 (cyclin dependent kinase 2)
- CDK4 (cyclin dependent kinase 4)
- CDK6 (cyclin dependent kinase 6)
- CDKN1A (cyclin dependent kinase inhibitor 1A)
- CDKN2A (cyclin dependent kinase inhibitor 2A)
- CHEK1 (checkpoint kinase 1)
- CHEK2 (checkpoint kinase 2)
- COP1 (COP1 E3 ubiquitin ligase)
- CREBBP (CREB binding lysine acetyltransferase)
- CSE1L (chromosome segregation 1 like)
- CSNK1A1 (casein kinase 1 alpha 1)
- CSNK1D (casein kinase 1 delta)
- CSNK1E (casein kinase 1 epsilon)
- CSNK1G1 (casein kinase 1 gamma 1)
- CSNK1G2 (casein kinase 1 gamma 2)
- CSNK1G3 (casein kinase 1 gamma 3)
- CYCS (cytochrome c, somatic)
- DAXX (death domain associated protein)
- DDB2 (damage specific DNA binding protein 2)
- DYRK2 (dual specificity tyrosine phosphorylation regulated kinase 2)
- E2F1 (E2F transcription factor 1)
- E4F1 (E4F transcription factor 1)
- EI24 (EI24 autophagy associated transmembrane protein)
- EP300 (EP300 lysine acetyltransferase)
- FAS (Fas cell surface death receptor)
- FBXO11 (F-box protein 11)
- GADD45A (growth arrest and DNA damage inducible alpha)
- GADD45B (growth arrest and DNA damage inducible beta)
- GADD45G (growth arrest and DNA damage inducible gamma)
- GSK3B (glycogen synthase kinase 3 beta)
- GTSE1 (G2 and S-phase expressed 1)
- HIPK2 (homeodomain interacting protein kinase 2)
- HUWE1 (HECT, UBA and WWE domain containing E3 ubiquitin protein ligase 1)
- IGF1 (insulin like growth factor 1)
- IGFBP3 (insulin like growth factor binding protein 3)
- KAT2B (lysine acetyltransferase 2B)
- KAT5 (lysine acetyltransferase 5)
- KAT8 (lysine acetyltransferase 8)
- KMT5A (lysine methyltransferase 5A)
- MAPK14 (mitogen-activated protein kinase 14)
- MAPK8 (mitogen-activated protein kinase 8)
- MAPK9 (mitogen-activated protein kinase 9)
- MDM2 (MDM2 proto-oncogene)
- MDM4 (MDM4 regulator of p53)
- NEDD8 (NEDD8 ubiquitin like modifier)
- PCNA (proliferating cell nuclear antigen)
- PERP (p53 apoptosis effector related to PMP22)
- PIDD1 (p53-induced death domain protein 1)
- PIN1 (peptidylprolyl cis/trans isomerase, NIMA-interacting 1)
- PMAIP1 (phorbol-12-myristate-13-acetate-induced protein 1)
- PPM1D (protein phosphatase, Mg2+/Mn2+ dependent 1D)
- PPP1R13L (protein phosphatase 1 regulatory subunit 13 like)
- PPP2CA (protein phosphatase 2 catalytic subunit alpha)
- PRKCD (protein kinase C delta)
- PRMT5 (protein arginine methyltransferase 5)
- PTEN (phosphatase and tensin homolog)
- PTPA (protein phosphatase 2 phosphatase activator)
- RASSF1 (Ras association domain family member 1)
- RB1 (RB transcriptional corepressor 1)
- RCHY1 (ring finger and CHY zinc finger domain containing 1)
- RPL11 (ribosomal protein L11)
- RPL23 (ribosomal protein L23)
- RPL5 (ribosomal protein L5)
- RPRM (reprimo, TP53 dependent G2 arrest mediator homolog)
- RRM2 (ribonucleotide reductase regulatory subunit M2)
- RRM2B (ribonucleotide reductase regulatory TP53 inducible subunit M2B)
- SERPINB5 (serpin family B member 5)
- SERPINE1 (serpin family E member 1)
- SESN1 (sestrin 1)
- SESN2 (sestrin 2)
- SESN3 (sestrin 3)
- SETD7 (SET domain containing 7, histone lysine methyltransferase)
- SFN (stratifin)
- SHISA5 (shisa family member 5)
- SIAH1 (siah E3 ubiquitin protein ligase 1)
- SKP2 (S-phase kinase associated protein 2)
- SMYD2 (SET and MYND domain containing 2)
- STEAP3 (STEAP3 metalloreductase)
- THBS1 (thrombospondin 1)
- TIMP3 (TIMP metallopeptidase inhibitor 3)
- TNFRSF10B (TNF receptor superfamily member 10b)
- TP53 (tumor protein p53)
- TP53AIP1 (tumor protein p53 regulated apoptosis inducing protein 1)
- TP53I3 (tumor protein p53 inducible protein 3)
- TP73 (tumor protein p73)
- TRIM28 (tripartite motif containing 28)
- TSC2 (TSC complex subunit 2)
- TTC5 (tetratricopeptide repeat domain 5)
- UBE2D1 (ubiquitin conjugating enzyme E2 D1)
- USP7 (ubiquitin specific peptidase 7)
- YY1 (YY1 transcription factor)
- ZMAT3 (zinc finger matrin-type 3)

Set: p53 activity regulation
